cholesterol-protein transferase activity
Gallus gallus, Gene Ontology annotations

Catalysis of the reaction: cholesterol + glycyl-L-cysteinyl-[protein] + H+ = [protein]-C-terminal glycyl cholesterol ester + N-terminal L-cysteinyl-[protein].

Identifier: GO:0140853
Parent terms: is a transferase activity; is a catalytic activity, acting on a protein
Aspect: molecular function
Evidence codes: IEA electronic annotation; ISS sequence or structural similarity

Genes annotated directly (2):
- IHH (indian hedgehog): enables, ISS
- SHH (sonic hedgehog): enables, IEA; ISS
